Organism: Homo sapiens
Source: Harmonizome dataset GO Biological Process Annotations 2023
Set type: biological process
Association: gene-biological process associations from curated gene annotations
Measurement: association by literature curation

Genes (7):
- CMTR1 (cap methyltransferase 1)
- CMTR2 (cap methyltransferase 2)
- NCBP1 (nuclear cap binding protein subunit 1)
- RAMAC (RNA guanine-7 methyltransferase activating subunit)
- RAMACL (RNA guanine-7 methyltransferase activating subunit like)
- RNGTT (RNA guanylyltransferase and 5'-phosphatase)
- RNMT (RNA guanine-7 methyltransferase)

Gene set: 7-methylguanosine mRNA capping
Addition of the 7-methylguanosine cap to the 5' end of a nascent messenger RNA transcript. (Gene Ontology, GO_0006370)
Link: http://amigo.geneontology.org/amigo/term/GO_0006370
